GO term: mRNA (adenine-N1-)-methyltransferase activity
Species: Bos taurus
Database: Gene Ontology annotations
Description: Catalysis of the reaction: S-adenosyl-L-methionine + adenine in mRNA = S-adenosyl-L-homocysteine + N(1)-methyladenine in mRNA.
Identifier: GO:0061953
Parent terms: is a mRNA methyltransferase activity
Aspect: molecular function
Evidence codes: IEA electronic annotation; ISS sequence or structural similarity

Genes annotated directly (1):
- TRMT61A (tRNA methyltransferase 61A): enables, IEA; ISS
